NONHSAG049580
Homo sapiens, miEAA, NPInter mature

microRNAs (19):
hsa-miR-1206 hsa-miR-124-3p hsa-miR-1244 hsa-miR-147a hsa-miR-199a-3p hsa-miR-199b-3p hsa-miR-222-3p hsa-miR-2276-3p hsa-miR-302c-3p hsa-miR-30a-3p hsa-miR-30d-3p hsa-miR-30e-3p hsa-miR-3129-5p hsa-miR-3166 hsa-miR-372-3p hsa-miR-4291 hsa-miR-512-3p hsa-miR-579-3p hsa-miR-646
